15665281-TableS1
Homo sapiens, Harmonizome dataset GeneSigDB Published Gene Signatures

Study: PMID:15665281
Link: http://genesigdb.org/genesigdb/signaturedetail.jsp?signatureId=15665281-TableS1
Set type: PubMedID
Association: gene-PubMedID associations by PubMedID of publication reporting gene signature
Measurement: association by data aggregation

Genes (68):
ADM, ARL4C, BCAS1, BHLHE40, BUB1, C5AR1, CALB1, CCN2, CD14, CD44, CDH5, CDK18, CEP55, CHGB, CITED1, COL1A1, COL1A2, COL3A1, COL4A1, COL4A2, COL9A1, CXCL8, DCX, DEPP1, EGR3,
ESM1, FA2H, FERMT1, FN1, FRZB, GADD45B, GPR17, HAMP, HLA-DQB1, HLA-DRB3, IGFBP3, KLRC1, LAMB1, LHX2, LOXL2, LRRC2, MBP, MYRF, MYT1L, NAALAD2, NCALD, NPTX2, NR4A2, PHLDA2, PLAU,
PLP1, POSTN, PPP1R16B, PTGS2, RND3, S100A8, SEMA3C, SLC16A3, SLC39A14, SOCS3, SPAG6, SPP1, SRGN, TRH, TUBB4A, VEGFA, ZBBX, ZNF254
